# PMC5577301-in-17-237-s002.xls-AR Down signature-AR Down-Regulated Signature Genes 32

Organism: Homo sapiens
Source: Enrichr library Rummagene signatures
Set type: gene sets mined from supplementary tables of open-access papers
Resource: https://rummagene.com/

Labelled down (35):
- ABCC2 (ATP binding cassette subfamily C member 2)
- ADH1A (alcohol dehydrogenase 1A (class I), alpha polypeptide)
- ADH1B (alcohol dehydrogenase 1B (class I), beta polypeptide)
- ADH1C (alcohol dehydrogenase 1C (class I), gamma polypeptide)
- CRYL1 (crystallin lambda 1)
- CSGALNACT1 (chondroitin sulfate N-acetylgalactosaminyltransferase 1)
- DSP (desmoplakin)
- EPDR1 (ependymin related 1)
- GNG10 (G protein subunit gamma 10)
- GSTA1 (glutathione S-transferase alpha 1)
- GSTA2 (glutathione S-transferase alpha 2)
- GSTA3 (glutathione S-transferase alpha 3)
- GSTA5 (glutathione S-transferase alpha 5)
- IL13RA2 (interleukin 13 receptor subunit alpha 2)
- ISOC1 (isochorismatase domain containing 1)
- KANK1 (KN motif and ankyrin repeat domains 1)
- KLF9 (KLF transcription factor 9)
- KLHDC2 (kelch domain containing 2)
- MAGED1 (MAGE family member D1)
- MAOA (monoamine oxidase A)
- MATN2 (matrilin 2)
- MME (membrane metalloendopeptidase)
- MRPS22 (mitochondrial ribosomal protein S22)
- NDUFC2 (NADH:ubiquinone oxidoreductase subunit C2)
- NDUFC2-KCTD14 (NDUFC2-KCTD14 readthrough)
- NQO2 (N-ribosyldihydronicotinamide:quinone dehydrogenase 2)
- NRDC (nardilysin convertase)
- PC (pyruvate carboxylase)
- PFKFB1 (6-phosphofructo-2-kinase/fructose-2,6-biphosphatase 1)
- RGCC (regulator of cell cycle)
- RIDA (reactive intermediate imine deaminase A)
- SERPINA5 (serpin family A member 5)
- SORD (sorbitol dehydrogenase)
- XPNPEP2 (X-prolyl aminopeptidase 2)
- YBX1 (Y-box binding protein 1)

Study: PMC5577301
